Gene group: Plakophilins (PKP)
Species: Homo sapiens
Database: HGNC gene groups
Description: References: PMID:15819400.
Identifier: HGNC group 1541
Parent terms: subgroup of Delta catenins

Members (3):
- PKP1 (plakophilin 1)
- PKP2 (plakophilin 2)
- PKP3 (plakophilin 3)
